# congenital anomalies of kidney and urinary tract syndrome with or without hearing loss, abnormal ears, or developmental delay

Organism: Homo sapiens
Source: GenCC gene-disease validity submissions

Genes (1):
- PBX1 (PBX homeobox 1): definitive (autosomal dominant, ClinGen) PMID:18849531 PMID:28566479; strong (autosomal dominant, Illumina) PMID:11566859 PMID:18723445; strong (autosomal dominant, Labcorp Genetics (formerly Invitae)) PMID:11566859 PMID:17937430; strong (autosomal dominant, G2P) PMID:35451537; 2 more

Identifier: MONDO:0060549
